microRNA set: establishment of protein localization to telomere (GO:0070200)
Species: Mus musculus
Database: miEAA, GO Annotations indirect mature

microRNAs (8):
- mmu-miR-362-3p
- mmu-miR-466f-3p
- mmu-miR-15a-5p
- mmu-miR-466m-3p
- mmu-miR-377-3p
- mmu-miR-466o-3p
- mmu-miR-329-3p
- mmu-miR-466i-3p
